microRNA set: mir-25
Species: Mus musculus
Database: miEAA, miRBase Family precursor

microRNAs (4):
mmu-mir-25 mmu-mir-92a-2 mmu-mir-92a-1 mmu-mir-92b
